GO term: Bcl3/NF-kappaB2 complex
Species: Canis lupus familiaris
Database: Gene Ontology annotations
Description: A protein complex containing one Bcl protein and one or more copies of NF-kappaB2; formation of complexes of different stoichiometry depends on the Bcl3:NF-kappaB2 ratio, and allow Bcl3 to exert different regulatory effects on NF-kappaB2-dependent transcription.
Identifier: GO:0033257
Synonyms: Bcl3-p52 complex
Parent terms: is a I-kappaB/NF-kappaB complex
Aspect: cellular component
Evidence codes: IBA biological aspect of ancestor; IEA electronic annotation

Genes annotated directly (2):
- NFKB2 (nuclear factor kappa B subunit 2): part of, IEA
- BCL3 (BCL3 transcription coactivator): part of, IBA; IEA
